Therapeutic Target Database, literature-reported target

Drugs by highest clinical status
Investigative: ISIS 100913; ISIS 100939; ISIS 100935; ISIS 100929

Function: Activates the ERK and JNK kinase pathways by phosphorylation of MAP2K1 and MAP2K4. May phosphorylate the MAPK8/JNK1 kinase. Activates CHUK and IKBKB, the central protein kinases of the NF-kappa-B pathway. Component of a protein kinase signal transduction cascade.
EC number: EC 2.7.11.25
Class: mRNA target
Synonyms: Mitogenactivated protein kinase kinase kinase 1 (mRNA); Mitogen-activated protein kinase kinase kinase 1 (mRNA); MEKK1 (mRNA); MEKK 1 (mRNA); MEKK (mRNA); MEK kinase 1 (mRNA); MAPKKK1 (mRNA)
Gene: MAP3K1
Target: MEKK1 messenger RNA (MAP3K1 mRNA)
